# positive regulation of transdifferentiation

Organism: Bos taurus
Source: Gene Ontology annotations
Aspect: biological process
Evidence codes: IMP mutant phenotype

Any process that activates or increases the frequency, rate or extent of transdifferentiation.

Genes annotated directly (1):
- TGFB1 (transforming growth factor beta 1): involved in, IMP PMID:22118091

Identifier: GO:1903620
Synonyms: up regulation of transdifferentiation; up-regulation of transdifferentiation; upregulation of transdifferentiation
Parent terms: is a positive regulation of cell differentiation; is a regulation of transdifferentiation
Regulates: positively regulates transdifferentiation
